Organism: Homo sapiens
Source: Enrichr library Orphanet Augmented 2021
Set type: genes associated with a disease
Resource: http://www.orphadata.org/

Genes (101):
- AIF1 (allograft inflammatory factor 1)
- AOAH (acyloxyacyl hydrolase)
- ARHGAP30 (Rho GTPase activating protein 30)
- ARHGAP9 (Rho GTPase activating protein 9)
- BIN2 (bridging integrator 2)
- BTK (Bruton tyrosine kinase)
- C11orf21 (chromosome 11 open reading frame 21)
- C19orf38 (chromosome 19 open reading frame 38)
- C1orf162 (chromosome 1 open reading frame 162)
- CBFA2T3 (CBFA2/RUNX1 partner transcriptional co-repressor 3)
- CCR2 (C-C motif chemokine receptor 2)
- CD180 (CD180 molecule)
- CD244 (CD244 molecule)
- CD300A (CD300a molecule)
- CD300C (CD300c molecule)
- CD300LB (CD300 molecule like family member b)
- CD300LF (CD300 molecule like family member f)
- CD53 (CD53 molecule)
- CD86 (CD86 molecule)
- CEACAM4 (CEA cell adhesion molecule 4)
- CFP (complement factor properdin)
- CLEC12A (C-type lectin domain family 12 member A)
- CSF2RB (colony stimulating factor 2 receptor subunit beta)
- CSF3R (colony stimulating factor 3 receptor)
- CTSG (cathepsin G)
- CX3CR1 (C-X3-C motif chemokine receptor 1)
- CYBB (cytochrome b-245 beta chain)
- DOCK8 (dedicator of cytokinesis 8)
- FCER1A (Fc epsilon receptor Ia)
- FCGR1A (Fc gamma receptor Ia)
- FGR (FGR proto-oncogene, Src family tyrosine kinase)
- FLT3 (fms related receptor tyrosine kinase 3)
- FUT7 (fucosyltransferase 7)
- GAPT (GRB2 binding adaptor protein, transmembrane)
- HCK (HCK proto-oncogene, Src family tyrosine kinase)
- HK3 (hexokinase 3)
- HRH2 (histamine receptor H2)
- IKZF1 (IKAROS family zinc finger 1)
- IRAG2 (inositol 1,4,5-triphosphate receptor associated 2)
- IRF8 (interferon regulatory factor 8)
- ITGAL (integrin subunit alpha L)
- ITGAM (integrin subunit alpha M)
- JAML (junction adhesion molecule like)
- LAIR1 (leukocyte associated immunoglobulin like receptor 1)
- LAT2 (linker for activation of T cells family member 2)
- LILRA1 (leukocyte immunoglobulin like receptor A1)
- LILRA2 (leukocyte immunoglobulin like receptor A2)
- LILRB2 (leukocyte immunoglobulin like receptor B2)
- LINGO3 (leucine rich repeat and Ig domain containing 3)
- LST1 (leukocyte specific transcript 1)
- LY86 (lymphocyte antigen 86)
- LYZ (lysozyme)
- MCEMP1 (mast cell expressed membrane protein 1)
- MNDA (myeloid cell nuclear differentiation antigen)
- MPEG1 (macrophage expressed 1)
- MPO (myeloperoxidase)
- MS4A14 (membrane spanning 4-domains A14)
- MS4A3 (membrane spanning 4-domains A3)
- MYO1F (myosin IF)
- MYO1G (myosin IG)
- NAPSB (napsin B aspartic peptidase (pseudogene))
- NCF1 (neutrophil cytosolic factor 1)
- NCF1B (neutrophil cytosolic factor 1B (pseudogene))
- NCF1C (neutrophil cytosolic factor 1C (pseudogene))
- NCF4 (neutrophil cytosolic factor 4)
- NCKAP1L (NCK associated protein 1 like)
- NFAM1 (NFAT activating protein with ITAM motif 1)
- NLRP3 (NLR family pyrin domain containing 3)
- NME8 (NME/NM23 family member 8)
- P2RX1 (purinergic receptor P2X 1)
- P2RY13 (purinergic receptor P2Y13)
- PARVG (parvin gamma)
- PIK3AP1 (phosphoinositide-3-kinase adaptor protein 1)
- PIK3R5 (phosphoinositide-3-kinase regulatory subunit 5)
- PIK3R6 (phosphoinositide-3-kinase regulatory subunit 6)
- PLD4 (phospholipase D family member 4)
- PLEK (pleckstrin)
- PRAM1 (PML-RARA regulated adaptor molecule 1)
- PRKCB (protein kinase C beta)
- PROK2 (prokineticin 2)
- RAB44 (RAB44, member RAS oncogene family)
- RASGRP2 (RAS guanyl releasing protein 2)
- RASGRP4 (RAS guanyl releasing protein 4)
- RGS18 (regulator of G protein signaling 18)
- RNASE2 (ribonuclease A family member 2)
- RNASE3 (ribonuclease A family member 3)
- RNASE6 (ribonuclease A family member 6)
- SASH3 (SAM and SH3 domain containing 3)
- SIGLEC14 (sialic acid binding Ig like lectin 14)
- SIGLEC5 (sialic acid binding Ig like lectin 5)
- SNX20 (sorting nexin 20)
- SPI1 (Spi-1 proto-oncogene)
- SYK (spleen associated tyrosine kinase)
- TAGAP (T cell activation RhoGTPase activating protein)
- TASL (TLR adaptor interacting with endolysosomal SLC15A4)
- TFEC (transcription factor EC)
- TIFAB (TIFA inhibitor)
- TLR8 (toll like receptor 8)
- TYROBP (transmembrane immune signaling adaptor TYROBP)
- WAS (WASP actin nucleation promoting factor)
- WDFY4 (WDFY family member 4)

Gene list: Acute myeloid leukemia with minimal differentiation ORPHA:98832
